GO term: exopeptidase activity
Species: Homo sapiens
Database: Gene Ontology annotations
Description: Catalysis of the hydrolysis of a peptide bond not more than three residues from the N- or C-terminus of a polypeptide chain, in a reaction that requires a free N-terminal amino group, C-terminal carboxyl group or both.
Identifier: GO:0008238
Parent terms: is a peptidase activity
Child terms with annotated genes: aminopeptidase activity (35); carboxypeptidase activity (45); metalloexopeptidase activity (71); dipeptidyl-peptidase activity (8); peptidyl-dipeptidase activity (2); dipeptidase activity (17); tripeptidase activity (1); cysteine-type exopeptidase activity (9); serine-type exopeptidase activity (13)
Aspect: molecular function
Evidence codes: IDA direct assay; IEA electronic annotation; TAS traceable author statement

Genes annotated directly (4):
- ACE (angiotensin I converting enzyme): enables, IDA (has input TAC1) PMID:2983326
- GGH (gamma-glutamyl hydrolase): enables, TAS PMID:8816764
- MME (membrane metalloendopeptidase): enables, IDA (has input NTS; has input TAC1) PMID:6208535
- RCE1 (Ras converting CAAX endopeptidase 1): enables, IDA PMID:10085068

Genes annotated directly: enables, IEA (4):
NAALAD2, DPEP2, NAALADL1, CPA1

Further genes annotated to more specific terms (96):
- PLBD1 (phospholipase B domain containing 1)
- PREP (prolyl endopeptidase)
- TPP2 (tripeptidyl peptidase 2)
- AOPEP (aminopeptidase O (putative))
- KDM8 (lysine demethylase 8 (putative))
- SCRN1 (secernin 1)
- MMP17 (matrix metallopeptidase 17)
- RNPEPL1 (arginyl aminopeptidase like 1)
- CPM (carboxypeptidase M)
- BLMH (bleomycin hydrolase)
- DPP9 (dipeptidyl peptidase 9)
- CTSC (cathepsin C)
- LTA4H (leukotriene A4 hydrolase)
- SCRN3 (secernin 3)
- CPXM1 (carboxypeptidase X, M14 family member 1)
- F11 (coagulation factor XI)
- MMP16 (matrix metallopeptidase 16)
- LVRN (laeverin)
- PEPD (peptidase D)
- DPP8 (dipeptidyl peptidase 8)
- AGBL3 (AGBL carboxypeptidase 3)
- VASH2 (vasohibin 2)
- CPZ (carboxypeptidase Z)
- CPA4 (carboxypeptidase A4)
- CPE (carboxypeptidase E)
- CPA6 (carboxypeptidase A6)
- CPB1 (carboxypeptidase B1)
- CTSZ (cathepsin Z)
- CNDP1 (carnosine dipeptidase 1)
- PM20D2 (peptidase M20 domain containing 2)
- METAP1D (methionyl aminopeptidase type 1D, mitochondrial)
- ADAM17 (ADAM metallopeptidase domain 17)
- CPA3 (carboxypeptidase A3)
- METAP1 (methionyl aminopeptidase 1)
- MINDY2 (MINDY lysine 48 deubiquitinase 2)
- NPEPPS (aminopeptidase puromycin sensitive)
- AGBL2 (AGBL carboxypeptidase 2)
- JMJD7 (jumonji domain containing 7)
- CPN1 (carboxypeptidase N subunit 1)
- LNPEP (leucyl and cystinyl aminopeptidase)
- FAP (fibroblast activation protein alpha)
- CPA2 (carboxypeptidase A2)
- MMP15 (matrix metallopeptidase 15)
- MEP1A (meprin A subunit alpha)
- CNDP2 (carnosine dipeptidase 2)
- PRCP (prolylcarboxypeptidase)
- AGBL1 (AGBL carboxypeptidase 1)
- TRHDE (thyrotropin releasing hormone degrading enzyme)
- CPXM2 (carboxypeptidase X, M14 family member 2)
- ENPEP (glutamyl aminopeptidase)
- CPQ (carboxypeptidase Q)
- AGBL5 (AGBL carboxypeptidase 5)
- DPP7 (dipeptidyl peptidase 7)
- PRSS16 (serine protease 16)
- XPNPEP1 (X-prolyl aminopeptidase 1)
- ERMP1 (endoplasmic reticulum metallopeptidase 1)
- AGBL4 (AGBL carboxypeptidase 4)
- VASH1 (vasohibin 1)
- MINDY1 (MINDY lysine 48 deubiquitinase 1)
- ATG4D (autophagy related 4D cysteine peptidase)
- CPD (carboxypeptidase D)
- SCRN2 (secernin 2)
- CTSA (cathepsin A)
- ACTMAP (actin maturation protease)
- NUDT16 (nudix hydrolase 16)
- DNPEP (aspartyl aminopeptidase)
- RNPEP (arginyl aminopeptidase)
- MMP14 (matrix metallopeptidase 14)
- MATCAP1 (microtubule associated tyrosine carboxypeptidase 1)
- CTSH (cathepsin H)
- NPEPPSP1 (NPEPPS pseudogene 1)
- ERAP1 (endoplasmic reticulum aminopeptidase 1)
- SCPEP1 (serine carboxypeptidase 1)
- TPP1 (tripeptidyl peptidase 1)
- CPVL (carboxypeptidase vitellogenic like)
- ZMPSTE24 (zinc metallopeptidase STE24)
- DPP4 (dipeptidyl peptidase 4)
- DPEP3 (dipeptidase 3)
- AGTPBP1 (ATP/GTP binding carboxypeptidase 1)
- Q3C1V9
- CPB2 (carboxypeptidase B2)
- DPP3 (dipeptidyl peptidase 3)
- XPNPEP3 (X-prolyl aminopeptidase 3)
- ACE2 (angiotensin converting enzyme 2)
- FOLH1B (folate hydrolase 1B (pseudogene))
- ANPEP (alanyl aminopeptidase, membrane)
- CPA5 (carboxypeptidase A5)
- CPO (carboxypeptidase O)
- XPNPEP2 (X-prolyl aminopeptidase 2)
- FOLH1 (folate hydrolase 1)
- METAP2 (methionyl aminopeptidase 2)
- DPEP1 (dipeptidase 1)
- ERAP2 (endoplasmic reticulum aminopeptidase 2)
- LAP3 (leucine aminopeptidase 3)
- ADAM10 (ADAM metallopeptidase domain 10)
- HPN (hepsin)
